Organism: Homo sapiens
Source: TransmiR v3, ChIP-seq

Level 1: binding at a predicted promoter (36):
hsa-mir-7161, hsa-mir-558, hsa-mir-3913-2, hsa-mir-3921, hsa-mir-1302-3, hsa-mir-1301, hsa-mir-5093, hsa-mir-340, hsa-mir-5004, hsa-mir-647, hsa-mir-7-3, hsa-mir-153-1, hsa-mir-3913-1, hsa-mir-486-1, hsa-mir-4440, hsa-mir-1914, hsa-mir-3064, hsa-mir-626, hsa-mir-6835, hsa-mir-4520-2, hsa-mir-4441, hsa-mir-6787, hsa-mir-1302-10, hsa-mir-26a-1, hsa-mir-5047,
hsa-mir-12136, hsa-mir-3163, hsa-mir-4728, hsa-mir-1538, hsa-mir-4485, hsa-mir-422a, hsa-mir-6859-2, hsa-mir-1227, hsa-mir-2467, hsa-mir-4793, hsa-mir-6789

Level 2: binding at a promoter supported by high-throughput data (37):
- hsa-mir-5000
- hsa-mir-5009
- hsa-mir-7111
- hsa-mir-6752
- hsa-mir-6512
- hsa-mir-4470
- hsa-mir-6812
- hsa-mir-630
- hsa-mir-5089
- hsa-mir-579
- hsa-mir-2909
- hsa-mir-762
- hsa-mir-6516
- hsa-mir-6866
- hsa-mir-3651
- hsa-mir-591
- hsa-mir-4744
- hsa-mir-877
- hsa-mir-6859-3
- hsa-mir-4707
- hsa-mir-4644
- hsa-mir-6780a
- hsa-mir-6862-2
- hsa-mir-4727
- hsa-mir-6862-1
- hsa-mir-499a
- hsa-mir-4786
- hsa-mir-3680-1
- hsa-mir-4774
- hsa-mir-5001
- hsa-mir-4503
- hsa-mir-1253
- hsa-mir-3146
- hsa-mir-3614
- hsa-mir-5094
- hsa-mir-586
- hsa-mir-1292

Transcription factor: ZNF430 (zinc finger protein 430)
